Organism: Homo sapiens
Source: Harmonizome dataset DisGeNET Gene-Disease Associations
Set type: disease
Association: gene-disease associations curated from genetic association studies
Measurement: genetic association by data aggregation from genome-wide association and other genetic association studies

Genes (3):
- THBD (thrombomodulin)
- MMP9 (matrix metallopeptidase 9)
- HSPG2 (heparan sulfate proteoglycan 2)

Gene list: Gas Gangrene
A commensal bacterial infectious disease that results_in infection, located_in muscle tissue, has_material_basis_in Clostridium perfringens, which produce gas that becomes trapped in the infected tissue. Gas gangrene usually develops after injuries or surgery. The infection has_symptom large blisters, has_symptom pain in the infected area, has_symptom myonecrosis, has_symptom gas production, and has_symptom sepsis. (Human Disease Ontology, DOID_9159)
Link: https://www.disgenet.org/browser/0/1/0/C0017105
